microRNA set: GO0051924 regulation of calcium ion transport
Species: Mus musculus
Database: miEAA, miRWalk GO mature

microRNAs (34):
mmu-let-7b-5p, mmu-miR-124-3p, mmu-miR-140-5p, mmu-miR-149-5p, mmu-miR-150-5p, mmu-miR-15a-5p, mmu-miR-16-5p, mmu-miR-17-5p, mmu-miR-181a-1-3p, mmu-miR-181a-5p, mmu-miR-195a-5p, mmu-miR-1a-3p, mmu-miR-206-3p, mmu-miR-210-3p, mmu-miR-223-3p, mmu-miR-26a-5p, mmu-miR-27b-3p, mmu-miR-298-5p, mmu-miR-301b-3p, mmu-miR-30e-5p, mmu-miR-324-3p, mmu-miR-340-5p, mmu-miR-34a-5p, mmu-miR-34b-5p, mmu-miR-34c-5p,
mmu-miR-362-5p, mmu-miR-425-5p, mmu-miR-449a-5p, mmu-miR-497a-5p, mmu-miR-503-5p, mmu-miR-541-5p, mmu-miR-758-3p, mmu-miR-7b-5p, mmu-miR-9-5p
